DNA replication-dependent nucleosome assembly
Homo sapiens, miEAA, miRPathDB GO Biological process mature

microRNAs (1):
hsa-miR-34a-5p
